GO term: acetyl-CoA transport
Species: Canis lupus familiaris
Database: Gene Ontology annotations
Description: The directed movement of acetyl-CoA into, out of or within a cell, or between cells, by means of some agent such as a transporter or pore. Acetyl-CoA is a derivative of coenzyme A in which the sulfhydryl group is acetylated; it is a metabolite derived from several pathways (e.g. glycolysis, fatty acid oxidation, amino-acid catabolism) and is further metabolized by the tricarboxylic acid cycle. It is a key intermediate in lipid and terpenoid biosynthesis.
Identifier: GO:0015876
Parent terms: is a fatty-acyl-CoA transport
Child terms with annotated genes: acetyl-CoA transmembrane transport (1)
Aspect: biological process
Evidence codes: IEA electronic annotation

Genes annotated directly (1):
- SLC25A47 (solute carrier family 25 member 47): involved in, IEA

Further genes annotated to more specific terms (1):
SLC33A1
